# CTD-2630F21.1

Organism: Homo sapiens
Source: miEAA, NPInter mature

microRNAs (4):
- hsa-miR-200c-3p
- hsa-miR-429
- hsa-miR-200b-5p
- hsa-miR-193b-3p
